Organism: Homo sapiens
Source: Harmonizome dataset HPO Gene-Disease Associations
Set type: phenotype
Association: gene-phenotype associations by mapping disease genes to disease phenotypes
Measurement: association by data aggregation

Genes (17):
CBLIF, MMADHC, ABCD4, MTRR, AMN, MMAB, HCFC1, MMUT, LMBRD1, CUBN, TTR, MTR, SUCLA2, MCEE, MMAA, MMACHC, GUCY2C

Set: abnormality of vitamin b metabolism
Link: http://compbio.charite.de/hpoweb/showterm?id=HP:0004340
